serotonin metabolic process
Mus musculus, Gene Ontology annotations

The chemical reactions and pathways involving serotonin (5-hydroxytryptamine), a monoamine neurotransmitter occurring in the peripheral and central nervous systems, also having hormonal properties.

Identifier: GO:0042428
Synonyms: serotonin metabolism
Parent terms: is a phenol-containing compound metabolic process; is a indole-containing compound metabolic process
Child terms with annotated genes: serotonin biosynthetic process (5); serotonin catabolic process (2)
Aspect: biological process
Evidence codes: IBA biological aspect of ancestor; IMP mutant phenotype; ISO sequence orthology

Genes annotated directly (11):
- Atp2b2 (ATPase, Ca++ transporting, plasma membrane 2): acts upstream of or within, IMP (occurs in central nervous system) PMID:2765934
- Atp7a (ATPase, copper transporting, alpha polypeptide): acts upstream of or within, IMP (occurs in diencephalon) PMID:8174230; IMP (occurs in cerebral cortex) PMID:8174230; IMP (occurs in brainstem) PMID:8174230
- Btbd9 (BTB domain containing 9): acts upstream of or within, IMP (occurs in corpus striatum) PMID:22678064
- Grin2a (glutamate receptor, ionotropic, NMDA2A (epsilon 1)): acts upstream of or within, IMP PMID:11160454
- Htr1a (5-hydroxytryptamine (serotonin) receptor 1A): involved in, IMP PMID:11080193
- Maoa (monoamine oxidase A): involved in, IBA; ISO
- Maob (monoamine oxidase B): involved in, IBA
- Mdga1 (MAM domain containing glycosylphosphatidylinositol anchor 1): acts upstream of or within, IMP (occurs in frontal cortex) PMID:31812551
- Pde1b (phosphodiesterase 1B, Ca2+-calmodulin dependent): acts upstream of or within, IMP (occurs in corpus striatum) PMID:17559891
- Rnf180 (ring finger protein 180): acts upstream of or within, IMP PMID:23926250 | involved in, IBA
- Spr (sepiapterin reductase): acts upstream of or within, IMP PMID:16532389

Further genes annotated to more specific terms (6):
- Aldh9a1 (aldehyde dehydrogenase 9, subfamily A1)
- Cyp2d22 (cytochrome P450, family 2, subfamily d, polypeptide 22)
- Cyp2d26 (cytochrome P450, family 2, subfamily d, polypeptide 26)
- Ddc (dopa decarboxylase)
- Tph1 (tryptophan hydroxylase 1)
- Tph2 (tryptophan hydroxylase 2)
